microRNA set: MAPK10
Species: Homo sapiens
Database: miEAA, NPInter mature

microRNAs (71):
hsa-miR-20a-3p, hsa-miR-3128, hsa-miR-30d-3p, hsa-miR-892b, hsa-miR-582-3p, hsa-miR-3065-3p, hsa-miR-629-3p, hsa-miR-26a-2-3p, hsa-miR-7-1-3p, hsa-miR-548b-3p, hsa-miR-890, hsa-miR-195-3p, hsa-miR-4268, hsa-miR-218-1-3p, hsa-miR-30c-1-3p, hsa-miR-4275, hsa-miR-30a-3p, hsa-miR-302c-3p, hsa-miR-27b-3p, hsa-miR-485-3p, hsa-miR-4287, hsa-miR-29b-1-5p, hsa-miR-7-2-3p, hsa-miR-378a-3p, hsa-miR-603,
hsa-miR-369-3p, hsa-miR-21-3p, hsa-miR-3188, hsa-miR-590-3p, hsa-miR-4307, hsa-miR-940, hsa-miR-30b-3p, hsa-miR-581, hsa-miR-30e-3p, hsa-miR-4313, hsa-miR-31-3p, hsa-miR-656-3p, hsa-miR-561-3p, hsa-miR-1200, hsa-miR-2116-3p, hsa-miR-208b-3p, hsa-miR-1976, hsa-miR-4288, hsa-miR-548x-3p, hsa-miR-944, hsa-miR-3115, hsa-miR-221-3p, hsa-miR-551b-3p, hsa-miR-211-5p, hsa-miR-600,
hsa-miR-632, hsa-miR-204-5p, hsa-miR-499a-3p, hsa-miR-4328, hsa-miR-193b-3p, hsa-miR-182-3p, hsa-miR-641, hsa-miR-338-3p, hsa-miR-29a-3p, hsa-miR-4320, hsa-miR-645, hsa-miR-208a-3p, hsa-miR-33a-3p, hsa-miR-556-3p, hsa-miR-139-3p, hsa-miR-16-2-3p, hsa-miR-5688, hsa-miR-623, hsa-miR-759, hsa-miR-193a-3p, hsa-miR-495-3p
